Ganglioside GA2 (d18:1/22:0)
Homo sapiens, Harmonizome dataset HMDB Metabolites of Enzymes

Link: http://www.hmdb.ca/metabolites/HMDB04893
Set type: metabolite
Association: protein-metabolite associations by manual literature curation
Measurement: association by literature curation

Genes (10):
- NEU2 (neuraminidase 2)
- HEXB (hexosaminidase subunit beta)
- NEU1 (neuraminidase 1)
- GLB1 (galactosidase beta 1)
- LCT (lactase)
- GM2A (ganglioside GM2 activator)
- NEU4 (neuraminidase 4)
- B4GALNT1 (beta-1,4-N-acetyl-galactosaminyltransferase 1)
- ST3GAL5 (ST3 beta-galactoside alpha-2,3-sialyltransferase 5)
- HEXA (hexosaminidase subunit alpha)
